PMC6961210-mmc4.xlsx-Salivary DOWN-Ensembl Gene ID
Homo sapiens, Enrichr library Rummagene signatures

Study: PMC6961210
Set type: gene sets mined from supplementary tables of open-access papers
Resource: https://rummagene.com/

Labelled down (672):
AACS, ABCC10, ABHD11, ACAP3, ACBD6, ACCS, ACOX3, ADAMTSL1, ADCK5, ADCY3, ADGRF1, ADGRF4, ADH7, AGFG2, AKR1B10, AKR1B15, AKR7A2, AKR7A3, AKR7L, ALDH3A1, ALDH3B2, ALS2CL, AMT, AMY1A, AMY1B,
AMY1C, AMY2A, AMY2B, ANAPC2, ANGPTL4, ANKRD10, ANKRD65, ANKS3, ANO1, ANO9, ANXA4, ANXA9, AP1G2, AP1M2, APBB3, AQP3, AQP5, ARFRP1, ARGLU1, ARHGEF16, ARHGEF19, ARHGEF38, ARMC5, ARRDC1, ARSA,
ASAP3, ASCL3, ATAD3A, ATAD3B, ATAD3C, ATP13A5, ATP2C2, ATP6V0A4, ATP6V1B1, ATP8B1, AZGP1, B3GAT3, B3GNT7, BARX2, BET1L, BHLHA15, BICDL1, BICDL2, BNIPL, BPIFB1, BPIFB2, BRF1, BSPRY, BTC, C1QTNF3,
C2CD4B, CALML3, CALML5, CAMSAP3, CAPN10, CAPN8, CAPNS2, CARD14, CASZ1, CATSPERB, CBLC, CBR3, CCDC120, CCDC159, CCDC191, CCDC57, CCDC61, CCDC9B, CCL28, CCNL2, CCS, CD164L2, CDC42BPG, CDK10, CDK3,
CDK5RAP3, CEL, CELA2A, CELA2B, CELA3A, CELA3B, CENPT, CERS3, CERS4, CES4A, CFAP410, CFTR, CGB1, CGB2, CGB3, CGB5, CGB7, CGB8, CHAD, CHKA, CHKB, CHMP4C, CIDEA, CIRBP, CLASRP,
CLBA1, CLCN2, CLDN3, CLDN8, CLIC6, CLPS, CNFN, CNKSR1, CNMD, COL27A1, COL9A3, COMTD1, COQ4, CPA1, CPA2, CPB1, CRABP2, CRACR2A, CRACR2B, CRB3, CRCT1, CREB3L1, CRISP3, CRNN, CROCC,
CRYBG2, CSAD, CSN3, CSTA, CTRB1, CTRB2, CTRL, CUEDC1, CUZD1, CXCL17, CYB561, CYP4X1, CYSRT1, D2HGDH, DDX19B, DDX39B, DEFB1, DENND2B, DENND6B, DERL3, DMAP1, DPH7, DRC4, DTNB, DUOX1,
DUOXA1, DYNAP, EBF4, ECM1, EDN3, EEF1A1, EEF1A1P5, EEF1D, EGFL8, EHF, EIF4EBP3, ELAPOR1, ELF3, ELF5, ELMO3, EME2, ENDOU, ENDOV, ENGASE, ENPP1, ENTPD3, EPB41L4B, EPHA2, EPHB3, EPHB6,
EPHX3, EPS8L1, EPS8L2, ERICH5, ERMARD, ERO1B, ERP27, ESRP2, EVPL, EYA2, FAAP100, FAM110C, FAM174B, FAM193B, FAM219B, FAM25A, FAM25C, FAM25G, FAM3B, FAM3D, FASN, FBF1, FBXL6, FBXL8, FCHSD1,
FGFR3, FHIP1B, FHIP2B, FKBP11, FN1, FOXQ1, FUT2, FUT2BP, FXYD2, FXYD3, GABRP, GAL3ST4, GALNT3, GGT1, GGT2P, GGT3P, GGT6, GGTA1, GGTLC1, GGTLC2, GGTLC3, GHRL, GIPR, GJB6, GLTP,
GMDS, GMPPA, GMPPB, GNMT, GOLGA2, GORASP1, GP2, GPAT2, GPT2, GRHL3, GSDMC, GSDMD, GSTT2, GSTT2B, GTF2H4, GTF2IRD2, GTF2IRD2B, HAPLN3, HDAC10, HDHD3, HEMK1, HESX1, HEXD, HID1, HIP1R,
HNRNPA1, HNRNPA1L2, HNRNPA1L3, HOMER2, HSBP1L1, HSD11B2, HSF4, ICOSLG, IDUA, IFNLR1, IFT20, IFT43, IL17RE, IL20RA, IL22RA1, IL2RA, IL36A, IL36R, ILDR1, INO80B, INTS11, IQANK1, IQCN, IRF3, IRX2,
IRX4, JMJD7-PLA2G4B, KAT2A, KCNK6, KCNN4, KCTD14, KDF1, KIFC2, KIFC3, KLK1, KLK10, KLK11, KLK12, KLK13, KLK8, KRT13, KRT15, KRT24, KRT4, KRT6A, KRT6B, KRT6C, KRT78, KRTCAP3, KSR1,
LARGE2, LCAT, LCN10, LCN2, LENG8, LGALS7, LGALS7B, LGR6, LHB, LIN37, LIPH, LLGL2, LMF2, LPIN3, LPO, LRRC1, LRRC37A, LRRC37A2, LRRC37A3, LRRC37B, LRRC56, LRRC75B, LTB4R2, LTF, LUC7L,
LY6D, LYPD2, LZTR1, MAL, MAML3, MAN2C1, MANSC1, MAPK13, MARVELD3, MEIS1, METAP1D, METTL17, MFSD6L, MIB2, MICALL2, MINDY1, MLPH, MRNIP, MTERF2, MTG1, MUC15, MUC20, MUC21, MUC5B, MYO15B,
MYO5C, MZF1, N4BP3, NADSYN1, NAGLU, NAT9, NBEAL1, NCMAP, NECTIN4, NEIL1, NEK8, NEURL3, NEURL4, NIBAN2, NIPAL2, NMRK1, NOP53, NOXA1, NPDC1, NPRL2, NT5E, NTF4, NUCB2, NUDT22, NXPE4,
ODAM, OLAH, OSBPL2, OSBPL7, PABPC1L, PABPN1, PADI1, PADI3, PAN2, PARP10, PARP6, PAX9, PCED1A, PER2, PGAP3, PGC, PGGHG, PGLYRP3, PHKG2, PHLDA1, PHLDB3, PHYHD1, PIAS3, PIDD1, PIGR,
PILRB, PIP, PLA2G1B, PLA2G3, PLA2G4B, PLA2G4F, PLA2R1, PLCH2, PLD2, PLEKHN1, PLEKHS1, PLIN5, PLPP5, PLXNA3, PNKP, POLL, POLM, PPP1R12C, PPP1R1B, PRB1, PRB2, PRB3, PRB4, PRH1, PRH2,
PROM2, PRPS2, PRR15L, PRR27, PRRG2, PRSS1, PRSS16, PRSS2, PRSS22, PRSS27, PRSS3, PRSS36, PRSS3P2, PRSS8, PSCA, PTK6, PYROXD2, QTRT1, RAB17, RAB24, RAB26, RABEP2, RAD9A, RALGDS, RASAL1,
RASSF10, RASSF7, RBBP8NL, RBPMS, RECQL5, REG1A, REG1B, RFNG, RGL2, RHBDL2, RHCG, RHOT2, RHOV, RHPN1, RIPK4, RNF223, RORC, RPH3AL, RPL12, RPP21, RPS7, RRBP1, RTKN, S100A16, S100A2,
S100A7, S100A7A, S100A7P3, SACK1C, SACK1F, SCGB2A1, SCGB2A2, SCGB3A1, SCNN1A, SCNN1B, SCNN1G, SELENOO, SERP1, SERPINA3, SERPINB13, SERPINB3, SERPINB4, SERTAD4, SGSM2, SGSM3, SH2B1, SH3BGRL2, SH3GLB2, SH3YL1, SHFL,
SLC13A2, SLC15A2, SLC25A45, SLC26A9, SLC35H1, SLC37A1, SLC37A2, SLC38A10, SLC39A8, SLC49A3, SLC4A4, SLC5A5, SLPI, SLURP1, SMCO4, SMIM19, SMIM22, SMPDL3B, SMR3B, SNRNP70, SOSTDC1, SOX10, SOX9, SPDEF, SPG7,
SPINK5, SPINK7, SPINT2, SPNS2, SPPL2B, SPRR1A, SPRR2A, SPRR2B, SPRR2D, SPRR2E, SPRR2F, SPRR2G, SPRR3, SRC, SSH3, STAP2, STARD10, STK11IP, STX16, STX19, SUSD4, SYT8, SYTL1, SYTL2, TACSTD2,
TAF1C, TAFAZZIN, TBC1D10A, TBC1D8, TC2N, TCEA3, TECPR1, TEPSIN, TFCP2L1, TFF1, TGFBR3, TGM1, TGM3, THBS3, TJP3, TMC4, TMED3, TMEM125, TMEM134, TMEM175, TMEM184A, TMEM213, TMEM219, TMEM259, TMEM40,
TMEM51, TMEM52, TMEM61, TMEM63A, TMEM80, TMPRSS11A, TMPRSS11B, TMPRSS11D, TMPRSS11E, TMPRSS2, TNFRSF11A, TNFSF13, TNK1, TP53I13, TPD52L1, TRABD, TRIM50, TRNP1, TRPM4, TRPT1, TRPV6, TTC9, TTLL3, TUBGCP6, U2AF1L4,
UCKL1, ULK3, UPK3B, UPK3BL1, USP40, VAMP8, VDR, VIPR1, VMAC, VMP1, VPS53, VPS9D1, VSIG10L, VSIG2, VSIG8, WASH2P, WASH3P, WASH4P, WASH6P, WASHC1, WBP1, WDR59, WDR74, WDR90, WDR91,
WDR97, WNT4, WWC1, XDH, XYLT2, YJU2B, ZBTB17, ZBTB48, ZBTB7C, ZFTRAF1, ZG16B, ZGPAT, ZNF251, ZNF557, ZNF558, ZNF653, ZNF692, ZNF706, ZNF750, ZNF839, ZNF880, ZSWIM8
